microRNA set: segment specification (GO:0007379)
Species: Homo sapiens
Database: miEAA, GO Annotations indirect mature

microRNAs (124):
- hsa-miR-642a-3p
- hsa-miR-4753-3p
- hsa-miR-30e-5p
- hsa-miR-548bb-5p
- hsa-miR-580-5p
- hsa-miR-24-3p
- hsa-miR-3120-3p
- hsa-miR-548am-3p
- hsa-miR-376c-3p
- hsa-miR-3689d
- hsa-miR-128-3p
- hsa-miR-548ay-5p
- hsa-miR-548a-5p
- hsa-miR-30a-5p
- hsa-miR-3622b-5p
- hsa-miR-6719-3p
- hsa-miR-548ah-3p
- hsa-miR-15a-3p
- hsa-miR-98-5p
- hsa-miR-374a-5p
- hsa-miR-302b-3p
- hsa-miR-548aq-5p
- hsa-miR-484
- hsa-miR-379-3p
- hsa-miR-548as-5p
- hsa-miR-485-3p
- hsa-miR-548ax
- hsa-miR-6730-3p
- hsa-miR-30d-5p
- hsa-miR-548ab
- hsa-miR-539-3p
- hsa-miR-200c-5p
- hsa-miR-548h-5p
- hsa-miR-2054
- hsa-miR-548ap-5p
- hsa-miR-708-5p
- hsa-miR-4703-5p
- hsa-miR-548aj-3p
- hsa-miR-548b-5p
- hsa-miR-411-3p
- hsa-miR-494-3p
- hsa-miR-548w
- hsa-miR-194-5p
- hsa-miR-3163
- hsa-miR-19a-3p
- hsa-miR-30b-5p
- hsa-miR-4768-5p
- hsa-miR-548ae-5p
- hsa-miR-548z
- hsa-miR-16-2-3p
- hsa-miR-487b-3p
- hsa-miR-6833-3p
- hsa-miR-6880-5p
- hsa-miR-340-5p
- hsa-miR-183-5p
- hsa-miR-548bb-3p
- hsa-miR-380-3p
- hsa-miR-3660
- hsa-miR-192-5p
- hsa-miR-548ak
- hsa-miR-548o-5p
- hsa-miR-452-5p
- hsa-miR-6851-5p
- hsa-miR-548d-5p
- hsa-miR-30c-5p
- hsa-miR-548h-3p
- hsa-miR-4526
- hsa-miR-548ae-3p
- hsa-miR-3613-5p
- hsa-miR-1236-3p
- hsa-miR-21-5p
- hsa-miR-544a
- hsa-miR-33a-5p
- hsa-miR-548j-3p
- hsa-miR-153-5p
- hsa-miR-548y
- hsa-miR-548x-3p
- hsa-miR-548d-3p
- hsa-miR-4495
- hsa-miR-548t-5p
- hsa-miR-324-3p
- hsa-miR-320a-3p
- hsa-miR-409-3p
- hsa-miR-300
- hsa-miR-3165
- hsa-miR-338-5p
- hsa-miR-548az-5p
- hsa-miR-7847-3p
- hsa-miR-27a-3p
- hsa-miR-10a-5p
- hsa-miR-15a-5p
- hsa-miR-3942-5p
- hsa-miR-8071
- hsa-miR-221-3p
- hsa-miR-195-3p
- hsa-miR-586
- hsa-miR-642b-3p
- hsa-miR-548ao-5p
- hsa-miR-6515-3p
- hsa-miR-6809-3p
- hsa-miR-559
- hsa-miR-302a-3p
- hsa-miR-548aq-3p
- hsa-miR-128-1-5p
- hsa-miR-4666a-3p
- hsa-miR-203a-3p
- hsa-let-7g-5p
- hsa-miR-33a-3p
- hsa-miR-495-3p
- hsa-miR-16-5p
- hsa-miR-548i
- hsa-miR-548am-5p
- hsa-miR-548ad-5p
- hsa-miR-548ac
- hsa-miR-106b-3p
- hsa-miR-548j-5p
- hsa-miR-218-5p
- hsa-miR-548n
- hsa-miR-200b-3p
- hsa-miR-200c-3p
- hsa-miR-548au-5p
- hsa-miR-124-3p
- hsa-miR-548ar-5p
- hsa-miR-548c-5p
